Organism: Drosophila melanogaster
Source: Alliance of Genome Resources disease annotations
Evidence codes: IEA electronic annotation

Associated genes (1):
- mfas (midline fasciclin): implicated via orthology, IEA based on TGFBI (Hsa)

Further genes annotated to more specific terms (3):
CG30016, Gel, qua

Disease: Familial Amyloid Polyneuropathies
Inherited disorders of the peripheral nervous system associated with the deposition of AMYLOID in nerve tissue. The different clinical types based on symptoms correspond to the presence of a variety of mutations in several different proteins including transthyretin (PREALBUMIN); APOLIPOPROTEIN A-I; and GELSOLIN.
Identifier: DOID:9001512
Synonyms: Amyloid Neuropathy Type 1; Appalachian Type Familial Amyloid Polyneuropathy; British Type Amyloid Polyneuropathy; familial amyloid neuropathies; Familial Amyloid Neuropathy, Andrade Type; Familial Amyloid Polyneuropathies
Parent terms: is a Nervous System Heredodegenerative Disorders; is a Familial Amyloidosis; is a Amyloid Neuropathies
Child terms with annotated genes: hereditary systemic amyloidosis 1 (1); lattice corneal dystrophy (2)
